Organism: Homo sapiens
Source: Harmonizome dataset GO Biological Process Annotations 2015
Set type: biological process

Genes (7):
TIGAR, RHBDD3, AHRR, AHR, SCGB1A1, GPX1, SLITRK5

Gene list: response to xenobiotic stimulus
Any process that results in a change in state or activity of a cell or an organism (in terms of movement, secretion, enzyme production, gene expression, etc.) as a result of a xenobiotic compound stimulus. Xenobiotic compounds are compounds foreign to living organisms. (Gene Ontology, GO_0009410)
Link: http://amigo.geneontology.org/amigo/term/GO:0009410
